# defecation (GO:0030421)

Organism: Caenorhabditis elegans
Source: WormEnrichr library GO Biological Process AutoRIF Predicted zscore
Set type: genes predicted for the term from their co-expression with genes already linked to it

Genes (200):
rab-3, tax-6, unc-13, seb-3, unc-64, xbx-5, nrsn-1, C34F6.10, sipa-1, jph-1, gbb-1, lgc-39, gbb-2, atgp-1, unc-43, lin-14, lec-3, mef-2, aat-5, nkb-3, qui-1, zfh-2, W05H12.1, nlg-1, gpcp-1,
cdka-1, tpa-1, nlp-14, glt-4, sem-4, tom-1, rskn-2, lin-2, unc-7, shl-1, unc-49, nrx-1, ampd-1, ZK265.7, rimb-1, dop-2, cest-26, F10E7.9, acy-3, exp-2, cpna-5, pde-1, hif-1, mec-1, glb-25,
itx-1, clh-2, ncs-2, dgk-5, bar-1, kin-2, twk-8, kcc-2, saeg-1, eat-4, nhr-88, soc-2, ptl-1, npr-28, egl-15, hda-4, dmsr-1, K05F1.6, K03A11.5, sbt-1, frm-3, unc-79, unc-80, gfrl-1, ifb-2,
mfsd-6, unc-9, unc-10, dyc-1, unc-73, dyn-1, pdfr-1, unc-82, ida-1, egl-8, unc-103, rig-6, abts-3, unc-41, egl-19, mca-3, nlp-13, cest-19, cab-1, gar-2, jip-1, jnk-1, H10E21.5, nep-21, marc-5,
mpz-1, DH11.5, rpy-1, atln-2, aex-3, nlp-8, ckr-2, F21D12.3, T28D6.4, F46G10.2, H01G02.3, inx-1, trk-1, lgc-50, pes-7, gcy-28, H11E01.3, lin-18, C26D10.6, klp-4, kin-29, kvs-3, ccb-1, T28D6.5, F28E10.1,
madd-4, rgs-6, nhr-1, ilcr-1, nep-26, nssp-70, clip-1, kin-1, slo-1, kcnl-1, lev-10, nkb-1, daf-5, unc-14, ncx-2, unc-36, nep-2, pghm-1, T23F2.2, syd-1, unc-18, VM106R.1, cah-3, ceh-18, gpa-7,
dgk-1, pde-4, unc-1, unc-58, dlk-1, pde-6, cal-4, dop-5, camt-1, rbf-1, Y43E12A.2, egl-2, ZC581.9, lfi-1, spv-1, trak-1, ncr-1, dmsr-8, rhgf-1, nfki-1, dpf-1, T13H5.1, ncx-4, F32B5.7, bam-2,
zyx-1, lim-9, pitp-1, cha-1, madf-9, mgl-2, tmc-1, unc-104, slo-2, unc-53, cccp-1, ace-2, egl-21, trp-2, mrp-1, nep-11, snt-4, hlh-30, plc-1, C03H5.6, F54G2.1, egl-10, unc-2, T12A7.2, mca-2
